# CRD-mediated mRNA stability complex (GO:0070937)

Organism: Homo sapiens
Source: miEAA, GO Annotations indirect mature

microRNAs (351):
hsa-let-7a-3p, hsa-let-7a-5p, hsa-let-7b-3p, hsa-let-7b-5p, hsa-let-7c-3p, hsa-let-7c-5p, hsa-let-7d-5p, hsa-let-7e-5p, hsa-let-7f-1-3p, hsa-let-7f-2-3p, hsa-let-7f-5p, hsa-let-7g-5p, hsa-let-7i-5p, hsa-miR-1-3p, hsa-miR-101-3p, hsa-miR-101-5p, hsa-miR-106a-5p, hsa-miR-106b-5p, hsa-miR-1185-1-3p, hsa-miR-1185-2-3p, hsa-miR-1185-5p, hsa-miR-1202, hsa-miR-1224-5p, hsa-miR-1226-3p, hsa-miR-1229-3p,
hsa-miR-1233-5p, hsa-miR-124-3p, hsa-miR-1245b-3p, hsa-miR-1252-3p, hsa-miR-1266-3p, hsa-miR-1267, hsa-miR-1270, hsa-miR-1292-5p, hsa-miR-1296-5p, hsa-miR-1307-3p, hsa-miR-133a-5p, hsa-miR-137-3p, hsa-miR-138-5p, hsa-miR-140-5p, hsa-miR-144-3p, hsa-miR-148b-3p, hsa-miR-149-5p, hsa-miR-1537-3p, hsa-miR-1537-5p, hsa-miR-1538, hsa-miR-15a-5p, hsa-miR-15b-5p, hsa-miR-16-1-3p, hsa-miR-16-5p, hsa-miR-17-5p,
hsa-miR-186-5p, hsa-miR-190a-3p, hsa-miR-190a-5p, hsa-miR-190b-5p, hsa-miR-192-5p, hsa-miR-193a-5p, hsa-miR-195-5p, hsa-miR-196a-5p, hsa-miR-196b-5p, hsa-miR-198, hsa-miR-19a-3p, hsa-miR-19a-5p, hsa-miR-19b-1-5p, hsa-miR-19b-2-5p, hsa-miR-19b-3p, hsa-miR-200a-5p, hsa-miR-200b-5p, hsa-miR-200c-5p, hsa-miR-204-5p, hsa-miR-2054, hsa-miR-208a-5p, hsa-miR-208b-5p, hsa-miR-20a-5p, hsa-miR-20b-5p, hsa-miR-2113,
hsa-miR-2117, hsa-miR-214-5p, hsa-miR-219b-5p, hsa-miR-2355-5p, hsa-miR-23a-3p, hsa-miR-23b-3p, hsa-miR-2467-3p, hsa-miR-25-3p, hsa-miR-2681-3p, hsa-miR-26a-5p, hsa-miR-26b-5p, hsa-miR-27b-3p, hsa-miR-298, hsa-miR-29a-3p, hsa-miR-30a-3p, hsa-miR-30c-1-3p, hsa-miR-30c-2-3p, hsa-miR-30c-5p, hsa-miR-30d-3p, hsa-miR-30e-3p, hsa-miR-3121-3p, hsa-miR-3133, hsa-miR-3143, hsa-miR-3154, hsa-miR-3163,
hsa-miR-3180-5p, hsa-miR-320a-3p, hsa-miR-320b, hsa-miR-320c, hsa-miR-320d, hsa-miR-320e, hsa-miR-326, hsa-miR-329-5p, hsa-miR-340-5p, hsa-miR-34a-3p, hsa-miR-34a-5p, hsa-miR-3529-5p, hsa-miR-3605-5p, hsa-miR-3611, hsa-miR-3613-3p, hsa-miR-3646, hsa-miR-3661, hsa-miR-3662, hsa-miR-3668, hsa-miR-367-5p, hsa-miR-3678-3p, hsa-miR-3679-5p, hsa-miR-3688-3p, hsa-miR-3688-5p, hsa-miR-3692-5p,
hsa-miR-375-3p, hsa-miR-376a-5p, hsa-miR-377-5p, hsa-miR-378a-3p, hsa-miR-379-5p, hsa-miR-382-5p, hsa-miR-3915, hsa-miR-3924, hsa-miR-3927-3p, hsa-miR-3928-3p, hsa-miR-3935, hsa-miR-3942-3p, hsa-miR-3945, hsa-miR-3972, hsa-miR-3978, hsa-miR-409-3p, hsa-miR-410-3p, hsa-miR-412-3p, hsa-miR-423-5p, hsa-miR-425-5p, hsa-miR-4265, hsa-miR-4277, hsa-miR-4296, hsa-miR-432-5p, hsa-miR-4322,
hsa-miR-4429, hsa-miR-4433a-5p, hsa-miR-4433b-5p, hsa-miR-4434, hsa-miR-4451, hsa-miR-4458, hsa-miR-4474-3p, hsa-miR-4500, hsa-miR-4502, hsa-miR-4504, hsa-miR-4516, hsa-miR-4524b-3p, hsa-miR-4531, hsa-miR-4536-3p, hsa-miR-4639-5p, hsa-miR-4648, hsa-miR-4650-3p, hsa-miR-4652-3p, hsa-miR-4654, hsa-miR-4663, hsa-miR-4689, hsa-miR-4694-3p, hsa-miR-4718, hsa-miR-4728-3p, hsa-miR-4729,
hsa-miR-4743-3p, hsa-miR-4745-3p, hsa-miR-4753-3p, hsa-miR-4761-3p, hsa-miR-4763-5p, hsa-miR-4769-5p, hsa-miR-4774-5p, hsa-miR-4789-3p, hsa-miR-4789-5p, hsa-miR-484, hsa-miR-488-5p, hsa-miR-491-5p, hsa-miR-493-3p, hsa-miR-494-3p, hsa-miR-4999-5p, hsa-miR-5006-5p, hsa-miR-5007-3p, hsa-miR-501-5p, hsa-miR-5010-3p, hsa-miR-5011-5p, hsa-miR-505-3p, hsa-miR-5094, hsa-miR-510-3p, hsa-miR-5100, hsa-miR-517a-3p,
hsa-miR-517b-3p, hsa-miR-517c-3p, hsa-miR-5195-5p, hsa-miR-519a-3p, hsa-miR-519b-3p, hsa-miR-519c-3p, hsa-miR-519d-3p, hsa-miR-520a-5p, hsa-miR-525-5p, hsa-miR-526b-3p, hsa-miR-526b-5p, hsa-miR-539-5p, hsa-miR-542-3p, hsa-miR-543, hsa-miR-548a-3p, hsa-miR-548a-5p, hsa-miR-548ab, hsa-miR-548ac, hsa-miR-548ad-5p, hsa-miR-548ae-3p, hsa-miR-548ae-5p, hsa-miR-548ah-3p, hsa-miR-548aj-3p, hsa-miR-548ak, hsa-miR-548am-3p,
hsa-miR-548am-5p, hsa-miR-548ao-5p, hsa-miR-548ap-5p, hsa-miR-548aq-3p, hsa-miR-548aq-5p, hsa-miR-548ar-3p, hsa-miR-548ar-5p, hsa-miR-548as-5p, hsa-miR-548au-5p, hsa-miR-548av-3p, hsa-miR-548ax, hsa-miR-548ay-5p, hsa-miR-548az-3p, hsa-miR-548az-5p, hsa-miR-548b-5p, hsa-miR-548bb-3p, hsa-miR-548bb-5p, hsa-miR-548c-3p, hsa-miR-548c-5p, hsa-miR-548d-3p, hsa-miR-548d-5p, hsa-miR-548e-3p, hsa-miR-548f-3p, hsa-miR-548g-3p, hsa-miR-548h-3p,
hsa-miR-548h-5p, hsa-miR-548i, hsa-miR-548j-3p, hsa-miR-548j-5p, hsa-miR-548o-5p, hsa-miR-548t-5p, hsa-miR-548w, hsa-miR-548x-3p, hsa-miR-548y, hsa-miR-548z, hsa-miR-550a-3p, hsa-miR-551b-5p, hsa-miR-5582-3p, hsa-miR-559, hsa-miR-5680, hsa-miR-5681b, hsa-miR-5683, hsa-miR-5689, hsa-miR-5692a, hsa-miR-5703, hsa-miR-577, hsa-miR-578, hsa-miR-584-3p, hsa-miR-585-5p, hsa-miR-597-3p,
hsa-miR-600, hsa-miR-605-5p, hsa-miR-6075, hsa-miR-6086, hsa-miR-6124, hsa-miR-6131, hsa-miR-615-3p, hsa-miR-620, hsa-miR-625-5p, hsa-miR-630, hsa-miR-631, hsa-miR-642a-3p, hsa-miR-642b-3p, hsa-miR-642b-5p, hsa-miR-6505-3p, hsa-miR-651-3p, hsa-miR-6514-3p, hsa-miR-655-5p, hsa-miR-656-3p, hsa-miR-6730-3p, hsa-miR-6731-5p, hsa-miR-6732-3p, hsa-miR-6744-5p, hsa-miR-6747-3p, hsa-miR-6759-5p,
hsa-miR-6770-5p, hsa-miR-6778-5p, hsa-miR-6788-5p, hsa-miR-6793-3p, hsa-miR-6796-5p, hsa-miR-6798-3p, hsa-miR-6809-3p, hsa-miR-6811-3p, hsa-miR-6814-5p, hsa-miR-6826-5p, hsa-miR-6831-3p, hsa-miR-6831-5p, hsa-miR-6832-5p, hsa-miR-6835-3p, hsa-miR-6854-5p, hsa-miR-6858-5p, hsa-miR-6878-5p, hsa-miR-6885-3p, hsa-miR-7-5p, hsa-miR-7108-5p, hsa-miR-7158-5p, hsa-miR-7159-3p, hsa-miR-7160-3p, hsa-miR-7160-5p, hsa-miR-7162-3p,
hsa-miR-744-5p, hsa-miR-7705, hsa-miR-7850-5p, hsa-miR-7852-3p, hsa-miR-7978, hsa-miR-802, hsa-miR-8069, hsa-miR-8077, hsa-miR-8080, hsa-miR-8085, hsa-miR-8485, hsa-miR-877-3p, hsa-miR-888-3p, hsa-miR-891a-3p, hsa-miR-891b, hsa-miR-9-5p, hsa-miR-92a-3p, hsa-miR-92b-3p, hsa-miR-93-3p, hsa-miR-93-5p, hsa-miR-935, hsa-miR-942-3p, hsa-miR-96-3p, hsa-miR-98-3p, hsa-miR-98-5p,
hsa-miR-99b-5p
